Organism: Macaca mulatta
Source: Gene Ontology annotations
Aspect: biological process
Evidence codes: IEA electronic annotation

Genes annotated directly: involved in, IEA (31):
TAS2R13 TAS2R46 TAS2R8 TAS2R3 LOC693513 TAS2R60 TAS1R3 CALHM1 TAS2R7 LOC693643 TAS2R1 LOC704388 TAS1R1 LOC693892 CD36 TAS2R4 CALHM3 TAS1R2 TAS2R42 LOC693777 TAS2R40 TAS2R41 LOC694161 TAS2R16 TAS2R9
TAS2R14 GNG13 TAS2R38 TAS2R5 TAS2R10 TAS2R39

Further genes annotated to more specific terms (19):
GNAT2, ASIC3, PKD1L3, ASIC2, LPO, FFAR4, ASIC1, PKD2L1, CA6, PIP, GNAT3, RTP3, RGS21, RTP2, RTP5, RTP4, AZGP1, RTP1, PIGR

GO term: sensory perception of taste
The series of events required for an organism to receive a gustatory stimulus, convert it to a molecular signal, and recognize and characterize the signal. Gustation involves the direct detection of chemical composition, usually through contact with chemoreceptor cells. This is a neurological process.
Identifier: GO:0050909
Synonyms: gustation; sense of taste; taste; taste perception
Parent terms: is a sensory perception of chemical stimulus
Child terms with annotated genes: detection of chemical stimulus involved in sensory perception of taste (39); sensory perception of bitter taste (37); sensory perception of sour taste (5); sensory perception of sweet taste (5); sensory perception of umami taste (4)
